Phenotype: absent otic pit
Species: Mus musculus
Database: Mouse Genome Informatics, Mammalian Phenotype annotations of single-gene genotypes
Description: absence of the paired depression of thickened otic placode epithelium marking the location of the future otic vesicles
Identifier: MP:0030061
Synonyms: absent auditory pit; absent otic cup
Parent terms: is a abnormal otic pit morphology

Genes whose perturbation gives this phenotype (1):
- Ovol2 (ovo like zinc finger 2): Ovol2<tm1Xdai>/Ovol2<tm1Xdai> PMID:16423343
